Organism: Homo sapiens
Source: ChEA3 tissue library, pancreas
Content: genes co-expressed with the factor in samples of this tissue

Co-expressed genes (300):
ZNF208, ZNF43, ZNF626, ZNF100, ZNF676, ZNF595, RP11-255H23.2, DTWD2, ZNF85, ZNF708, ZNF625, ZNF737, EFCAB10, ZNF826P, ZNF730, ASAH2, BLOC1S2, C6orf163, RP11-680E19.1, ZNF92, RP11-353N4.5, ZNF678, ZNF732, RPL29P33, RP11-484L7.1,
RP11-483G21.3, NANOGP1, RP11-428G5.7, DSCR8, SNX27, CNEP1R1, RAMAC, NOVA1, RP4-814D15.2, AC005480.1, ZNF91, STPG2, CRIPTO, SYNJ2BP-COX16, CRIPT, ZNF107, SNX4, ADAM3A, APOC1P1, SAMD15, KIAA1586, MMADHC, OR8B7P, ZNF93, DBF4P1,
ZNF680, RP11-346I3.2, RP11-62E14.2, TRDMT1, ZNF98, ZC3H10, WDR17, NIFKP6, COPS4, AC005281.1, RP11-432N13.2, RPL23AP87, ASGR1, ZNF461, CTC-543D15.1, ZNF99, ANKRD45, CTAGE14P, TAS1R1, LRRC37A5P, CTSLP2, ZNF681, RP11-117N2.2, ZNF726, AL161905.1,
AC073610.5, B3GAT2, THAP10, RP11-146N23.1, RPL21P126, AC007318.5, GPX7, ST13P5, OR1AB1P, AC078899.3, LIPT2, RP11-160A9.3, RP11-340I6.5, MSTN, ZNF728, RP11-771F20.1, EGFEM1P, ZSCAN2, SRMP2, NHLRC3, RC3H1, ZNF727, ZNF568, BBIP1, TEKT3,
RPL3P7, ZNF254, CCNT2, SELENOS, ACSM6, FZD3, EID3, MAEL, RP11-211G3.2, ZNF90P1, TBC1D7, GRM7, RP3-406A7.3, APOF, AC009967.3, ST13P4, ZNF729, LCA5L, RP11-112N19.1, ZNF355P, KCNIP4, HSP90AB7P, RPL21P42, BRI3BPP1, RPL7P10,
RP11-345I18.4, RP11-84O12.2, AC010886.2, RP11-345K20.2, AC063976.7, C2orf15, RPL5P26, ZNF253, ZNF492, KRABD5, HMGB3P14, ST13P18, RP11-362F19.2, RP11-119F7.3, SPRTN, RPL21P65, SENP8, EBAG9, HSP90B3P, ZNF534, RP11-73B8.1, AC006445.7, AC090602.2, IARS2P1, ST13P10,
RP11-536C10.1, RPL21P104, AC016712.1, ACTG1P19, RP11-561N12.2, RP11-365O16.5, PRDM5, RPL21P66, C9orf85, CTD-2036J7.1, CYP2R1, RPL21P106, TMEM200C, FNBP1P1, RPL21P2, TOMM20P1, KLHL28, CTD-2542C24.2, GPR83, BNIP3P1, QRSL1P3, CFAP206, SMKR1, B3GALT1, EMILIN3,
PPHLN1, RO60, AC013474.4, HMGB1P39, RP6-22P16.1, LINS1, CTC-559E9.6, ATP5PBP1, CTD-2561J22.2, KRASP1, MDGA2, RP5-1021I20.4, RPS26P54, HIGD1AP14, TTLL2, MTCYBP14, MTND4P26, RP11-760D2.13, ST13P13, RAD54L2, CDR1, CTB-50L17.14, CFAP43, RPL7P45, RP11-244N20.7,
C1orf174, HNRNPA1P6, RNF34, RAB28, ZNF138, AGBL3, ZNF141, RP11-429P3.2, CSNK1G2P1, ZNF286B, RP11-59H7.1, RPL3P11, ZNF578, RPL21P136, STX17, FTH1P1, CTC-338M12.13, CTD-3018O17.6, NACA2, ZNF876P, GS1-309P15.4, GHR, ZIM3, RPS26P47, RP11-177C12.4,
METTL24, ZNF721, SMCO1, RPL23AP18, PSTK, RP1-281H8.3, PPP1CC, RP11-492M23.2, TLCD5, ZNF799, RP11-690D19.1, BNIP3P8, PHYHIPL, RP11-451M19.2, ZNF232, AARD, ANKS1B, CTD-2015H6.2, PPP2R1B, TSPYL1, RP11-746P2.3, RP11-566K19.8, ZNF736P1Y, RP11-336N8.3, RPL21P109,
SLC6A16, RPL21P33, NAP1L1P2, OTULIN, PDXDC2P, RP11-561B11.1, RPL5P17, GUSBP5, RPS11P6, RPL21P110, SPATA2P1, RP11-359H18.2, MTND5P29, IPO5P1, RPL7AP10, AL356289.1, SAMD7, CIBAR1P2, RP11-56H16.1, CTD-2116N17.1, RPL21P43, GLUD2, RP11-731J8.1, RHBG, SREK1IP1,
RAB4A, RPL5P14, AKTIP, RPL12P13, GORAB, DMGDH, LYRM1, ZNF257, KRTAP9-6, RPL7P26, ZNF519P3, MTMR9, RPL35P9, METTL9, ZNF660, TAT, ZNF680P1, RPL23AP52, TMPRSS11B, RP11-507M3.1, BTBD10P2, ZNF570, PDE7B, HNRNPCP3, ZCRB1

Transcription factor: ZNF682 (zinc finger protein 682)
